Gene set: drooling
Species: Homo sapiens
Database: Harmonizome dataset HPO Gene-Disease Associations
Description: Habitual flow of saliva out of the mouth. (Human Phenotype Ontology, HP_0002307)
Link: http://compbio.charite.de/hpoweb/showterm?id=HP:0002307
Set type: phenotype
Association: gene-phenotype associations by mapping disease genes to disease phenotypes
Measurement: association by data aggregation

Genes (24):
ZC4H2 PAK3 AP4E1 FOXG1 VPS13A DLAT ATP7B ATRX PRPS1 ALS2 NRXN1 CDKL5 UBE3A SLC9A6 SPART MECP2 TUBB2B SETD5 GNS POLR3A ATP1A3 AP4M1 SLC16A2 ZEB2
